# histone deacetylase regulator activity (GO:0035033)

Organism: Rattus norvegicus
Source: miEAA, GO Annotations indirect mature

microRNAs (6):
rno-miR-181a-5p, rno-miR-30a-5p, rno-miR-30b-5p, rno-miR-30c-5p, rno-miR-34a-5p, rno-miR-350
